Cell type: Proliferative cell, Peripheral blood
Species: Homo sapiens
Database: CellMarker 2.0
Papers: Single-Cell RNA Sequencing Analysis of the Immunometabolic Rewiring and Immunopathogenesis of Coronavirus Disease 2019. Frontiers in immunology 2021 (PMID 33936072)
Tissue: Peripheral blood
Condition: normal

Marker genes (1):
- MK167: experiment (PMID 33936072)
